# ISORHAMNETIN

Organism: Homo sapiens
Source: Probes & Drugs

Targets (18):
- MAPK10 (mitogen-activated protein kinase 10): biochemical pActivity 5.2
- CA2 (carbonic anhydrase 2): biochemical pActivity 6.36
- CA7 (carbonic anhydrase 7): biochemical pActivity 8.36
- MAPK14 (mitogen-activated protein kinase 14): biochemical pActivity 4.7
- CYP1A1 (cytochrome P450 family 1 subfamily A member 1): biochemical pActivity 7.25
- FABI: biochemical pActivity 5.3
- KMT2A (lysine methyltransferase 2A): biochemical pActivity 4.6
- IP6K2 (inositol hexakisphosphate kinase 2): biochemical pActivity 6.3
- CA12 (carbonic anhydrase 12): biochemical pActivity 6.96
- AURKB (aurora kinase B): biochemical pActivity 5.36
- XDH (xanthine dehydrogenase): biochemical pActivity 5.6
- MEN1 (menin 1): biochemical pActivity 4.6
- CA4 (carbonic anhydrase 4): biochemical pActivity 6.67
- PPARG (peroxisome proliferator activated receptor gamma): biochemical pActivity 5.46
- HSD17B8 (hydroxysteroid 17-beta dehydrogenase 8): biochemical pActivity 5.08
- CYP1A2 (cytochrome P450 family 1 subfamily A member 2): biochemical pActivity 5.9
- IPMK (inositol polyphosphate multikinase): biochemical pActivity 5.66
- CYP1B1 (cytochrome P450 family 1 subfamily B member 1): inhibitor; biochemical pActivity 7.77; cellular pActivity 8.52
